Disease: Wilson-Turner syndrome
Species: Rattus norvegicus
Database: Rat Genome Database disease ontology annotations
Description: A syndromic X-linked intellectual disability characterized by intellectual disability, truncal obesity, gynecomastia, hypogonadism, dysmorphic facial features, and short stature that has material basis in hemizygous mutation in the LAS1L gene on chromosome Xq12.
Identifier: DOID:0060814
Synonyms: LAS1L-RELATED CONDITION; MRXS6; MRXSWT; syndromic X-linked intellectual developmental disorder, Wilson-Turner type; syndromic X-linked mental retardation 6; Wilson Turner mental retardation syndrome
Parent terms: is a syndromic X-linked intellectual disability; is a X-linked recessive disease; is a gynecomastia; is a syndrome; is a obesity
Evidence codes: ISO sequence orthology

Genes annotated directly (2):
- Las1l (LAS1-like, ribosome biogenesis factor): ISO from CTD; ISO from OMIM; ISO from ClinVar PMID:24647030
- Hdac8 (histone deacetylase 8): ISO PMID:22889856
